Organism: Bos taurus
Source: Gene Ontology annotations
Aspect: biological process
Evidence codes: IBA biological aspect of ancestor; IEA electronic annotation; ISS sequence or structural similarity

Genes annotated directly (5):
- PEX11A (peroxisomal biogenesis factor 11 alpha): involved in, IEA; IBA
- PEX11G (peroxisomal biogenesis factor 11 gamma): involved in, IEA; IBA
- FIS1: involved in, IBA
- DNM1L (dynamin 1 like): involved in, ISS; IBA; IEA
- PEX11B (peroxisomal biogenesis factor 11 beta): involved in, IEA; IBA

Genes annotated directly: involved in, IEA (4):
- LOC101903586 (peroxisomal membrane protein 11A-like)
- SEC16B (SEC16 homolog B, endoplasmic reticulum export factor)
- ACOT8 (acyl-CoA thioesterase 8)
- PEX19 (peroxisomal biogenesis factor 19)

GO term: peroxisome fission
The division of a mature peroxisome within a cell to form two or more separate peroxisome compartments.
Identifier: GO:0016559
Synonyms: peroxisome division; peroxisome proliferation
Parent terms: is a organelle fission; part of peroxisome organization
